Organism: Homo sapiens
Source: Enrichr library lncHUB lncRNA Co-Expression
Set type: genes whose expression correlates most with the named gene across public RNA-seq samples
Resource: https://amp.pharm.mssm.edu/lnchub/

Genes (100):
ACAP1 AKNA ARHGAP25 ARHGAP30 ARHGAP9 ARHGEF1 BACH2 BIN2 BLK BTLA CARMIL2 CCL21 CCR7 CD22 CD28 CD37 CD40LG CD48 CD5 CD53 CD6 CLEC2D CNR2 CORO1A CR2
CYTH4 CYTIP ERLIN2 FAM78A FCER2 FCMR FCRL1 FGD2 FLI1 FMNL1 GIMAP1 GIMAP2 GIMAP7 GP1BA GPSM3 GRAPL HCLS1 HVCN1 ICAM3 IGFLR1 IKZF1 IL10RA IL16 ITGAL ITK
JAK3 KLRB1 KLRG1 LDHAL6A LIMD2 LTB LY9 MAP4K1 MFNG MS4A1 NCR3 NLRC3 OR9Q1 P2RY10 PARP15 PATL2 PAX5 PTPN6 PTPRC PYHIN1 RAC2 RASAL3 RASGRP2 RCSD1 RIPOR2
S1PR4 SAMD3 SASH3 SCIMP SIRPG SLAMF6 SMAP2 SNX20 SP140 STIM2 STRIP1 TAGAP TBC1D10C TIGIT TIPE2 TLR10 TMC8 TMPO TNFRSF13C TRAF3IP3 WAS WDFY4 WIPF1 ZNF80 ZNF831

Set: LINC01259
